# NUGC-3

Organism: Homo sapiens
Source: Harmonizome dataset GDSC Cell Line Gene Expression Profiles
Set type: cell line
Association: gene-cell line associations by differential expression of gene across cell lines
Measurement: gene expression by microarray

Human gastric adenocarcinoma cell line established from a 72-year-old male. (BRENDA Tissue and Enzyme Source Ontology, BTO_0002597)

High expression (119):
- ANKLE2 (ankyrin repeat and LEM domain containing 2)
- MSR1 (macrophage scavenger receptor 1)
- SCRN3 (secernin 3)
- MARCHF7 (membrane associated ring-CH-type finger 7)
- OBSCN (obscurin, cytoskeletal calmodulin and titin-interacting RhoGEF)
- ZNF204P (zinc finger protein 204, pseudogene)
- NDRG3 (NDRG family member 3)
- LRRC42 (leucine rich repeat containing 42)
- YIPF1 (Yip1 domain family member 1)
- EP400 (E1A binding protein p400)
- ZNF268 (zinc finger protein 268)
- ILKAP (ILK associated serine/threonine phosphatase)
- ANGPT2 (angiopoietin 2)
- PPP1R26 (protein phosphatase 1 regulatory subunit 26)
- MAGEB2 (MAGE family member B2)
- MKKS (MKKS centrosomal shuttling protein)
- ARFRP1 (ARF related protein 1)
- ZNF140 (zinc finger protein 140)
- CLIP1 (CAP-Gly domain containing linker protein 1)
- ERCC3 (ERCC excision repair 3, TFIIH core complex helicase subunit)
- FBXO28 (F-box protein 28)
- POLR3F (RNA polymerase III subunit F)
- FTSJ1 (FtsJ RNA 2'-O-methyltransferase 1)
- ZNF354A (zinc finger protein 354A)
- ATIC (5-aminoimidazole-4-carboxamide ribonucleotide formyltransferase/IMP cyclohydrolase)
- ZFP64 (ZFP64 zinc finger protein)
- ZNF10 (zinc finger protein 10)
- SURF1 (SURF1 cytochrome c oxidase assembly factor)
- RAP2C (RAP2C, member of RAS oncogene family)
- AZIN1 (antizyme inhibitor 1)
- NXF2 (nuclear RNA export factor 2)
- CUL3 (cullin 3)
- FBXO9 (F-box protein 9)
- TREML2 (triggering receptor expressed on myeloid cells like 2)
- ZFR (zinc finger RNA binding protein)
- RALGAPB (Ral GTPase activating protein non-catalytic subunit beta)
- VNN1 (vanin 1)
- CDK9 (cyclin dependent kinase 9)
- ASAP2 (ArfGAP with SH3 domain, ankyrin repeat and PH domain 2)
- CUL4B (cullin 4B)
- GTF2H1 (general transcription factor IIH subunit 1)
- CLDN6 (claudin 6)
- ELMO2 (engulfment and cell motility 2)
- PIK3CG (phosphatidylinositol-4,5-bisphosphate 3-kinase catalytic subunit gamma)
- ZNF83 (zinc finger protein 83)
- HSD11B1 (hydroxysteroid 11-beta dehydrogenase 1)
- IFT38 (intraflagellar transport 38)
- CCL20 (C-C motif chemokine ligand 20)
- ZNF571 (zinc finger protein 571)
- EXOC2 (exocyst complex component 2)
- ZNF84 (zinc finger protein 84)
- PTPN12 (protein tyrosine phosphatase non-receptor type 12)
- MED22 (mediator complex subunit 22)
- GPR107 (G protein-coupled receptor 107)
- IL1A (interleukin 1 alpha)
- INHBA (inhibin subunit beta A)
- IBTK (inhibitor of Bruton tyrosine kinase)
- NR1D2 (nuclear receptor subfamily 1 group D member 2)
- SBNO1 (strawberry notch homolog 1)
- LIN7C (lin-7 cell polarity scaffold C)
- ZNF556 (zinc finger protein 556)
- MBNL2 (muscleblind like splicing regulator 2)
- ADAM17 (ADAM metallopeptidase domain 17)
- MRPS10 (mitochondrial ribosomal protein S10)
- TSG101 (tumor susceptibility 101)
- FLNB (filamin B)
- BACH1 (BTB domain and CNC homolog 1)
- SIRT3 (sirtuin 3)
- METTL5 (methyltransferase 5, N6-adenosine)
- IFT52 (intraflagellar transport 52)
- PNPLA4 (patatin like domain 4, phospholipase and triacylglycerol lipase)
- HSPG2 (heparan sulfate proteoglycan 2)
- PFDN1 (prefoldin subunit 1)
- PRRG1 (proline rich and Gla domain 1)
- API5 (apoptosis inhibitor 5)
- KISS1 (KiSS-1 metastasis suppressor)
- ALPP (alkaline phosphatase, placental)
- CAB39 (calcium binding protein 39)
- F8A1 (coagulation factor VIII associated 1)
- ENOX2 (ecto-NOX disulfide-thiol exchanger 2)
- NFS1 (NFS1 cysteine desulfurase)
- SLC22A3 (solute carrier family 22 member 3)
- HBEGF (heparin binding EGF like growth factor)
- KDM1A (lysine demethylase 1A)
- DUSP10 (dual specificity phosphatase 10)
- ZNF350 (zinc finger protein 350)
- GPATCH2 (G-patch domain containing 2)
- CHKA (choline kinase alpha)
- SCRN1 (secernin 1)
- LGSN (lengsin, lens protein with glutamine synthetase domain)
- PMEPA1 (prostate transmembrane protein, androgen induced 1)
- BCKDHB (branched chain keto acid dehydrogenase E1 subunit beta)
- MOSPD2 (motile sperm domain containing 2)
- LZTFL1 (leucine zipper transcription factor like 1)
- EXOC1 (exocyst complex component 1)
- RAB22A (RAB22A, member RAS oncogene family)
- XIAP (X-linked inhibitor of apoptosis)
- EZR (ezrin)
- BLZF1 (basic leucine zipper nuclear factor 1)
- DENR (density regulated re-initiation and release factor)
- NCKAP1 (NCK associated protein 1)
- ZNF165 (zinc finger protein 165)
- MTRR (5-methyltetrahydrofolate-homocysteine methyltransferase reductase)
- DHRS2 (dehydrogenase/reductase 2)
- ULK2 (unc-51 like autophagy activating kinase 2)
- ZNF142 (zinc finger protein 142)
- PSMF1 (proteasome inhibitor subunit 1)
- FAM149B1 (family with sequence similarity 149 member B1)
- DNAJB2 (DnaJ heat shock protein family (Hsp40) member B2)
- AGAP1 (ArfGAP with GTPase domain, ankyrin repeat and PH domain 1)
- UEVLD (UEV and lactate/malate dehyrogenase domains)
- RRP15 (ribosomal RNA processing 15 homolog)
- ZNF292 (zinc finger protein 292)
- IRF1 (interferon regulatory factor 1)
- RWDD2A (RWD domain containing 2A)
- MSL3 (MSL complex subunit 3)
- GPALPP1 (GPALPP motifs containing 1)
- CPNE3 (copine 3)
- FBXL4 (F-box and leucine rich repeat protein 4)

Low expression (420):
IVD MLH1 HOXD1 RCBTB2 ZNF365 FMO5 CCDC91 TM9SF1 BRIP1 SUMO2 OLIG2 PTPRM IL21R CTSF KLK7 ABCC9 ACSM3 WNT10B HAUS7 TM4SF5 CEACAM4 ADCY10 RBFOX1 HS3ST3A1 SLC22A6
BOLA1 MYL6 HCG4B PRDM8 SARDH ZNF518A DELEC1 MAP1A REG1B TMCO1 NTRK3 GJC1 MMP16 SPAG16 VEGFC RAB32 DBF4B ARHGAP22 GLI2 MLXIPL MDFIC SIT1 GBA3 CDHR1 PRKACB
WIF1 RPS6KA6 NR4A1 TUBA1C TTLL7 ZNF132 GRM3 CUBN CDKL5 FCGR1A CAND2 ATP1A3 SLC34A1 MMP11 CSF3R SAG GRIA2 DNMT3A COX6B1 PLCH1 PLTP SLN CCL4 MOXD1 RAB3D
MAGEL2 LGI1 CBS GCG SIGLEC5 CYP21A2 EPM2AIP1 LILRB1 DKK4 CLEC3B SLC6A7 DTX3 NR0B2 HSD17B3 TMEM100 CDH10 CSF2RB KCNMB3 TUBA1B FGG MYCBP PLEKHO1 CYP2C9 DKK2 LILRB5
FOXN1 CYB561D2 OR11A1 LALBA SFRP1 BRD7 CSH1 CPNE6 EFNA2 SCUBE2 RNF126P1 CCKBR CETN1 GSTM1 BPNT1 COMP LOC441204 CCNP SLC6A13 CER1 SYT11 SLC1A4 ZNF274 TRHDE ID3
GNAT2 SSTR3 PTDSS1 PROP1 CLC HMX1 RGS9 LRRN2 KCNMB2 BEX3 HOXB13 BFSP2 KCNIP2 FPR3 CRP QKI CD300A WASF3 BCL2L10 PIWIL2 ITGAL SKP1 CDH11 KHDRBS2 SEPTIN4
KIR2DS5 BBS10 GIMAP4 PCBP3 GPR17 NR0B1 PRSS12 ITGA2B CXCL10 CHL1 MXD3 FOXP3 FGF3 BMPR1B TRPM8 PRG2 EPB42 PLA2G2D MOS ADH1A CRIP2 IL33R H4C5 MYH7 STMN2
ATP5MC1 SPICE1 DMC1 UGT2B17 CD5 NXF3 RARRES2 SLC12A1 SYT12 SCRG1 LSM3 RNF43 APOBEC3B VSNL1 FBXO24 NEUROD2 CASR BCAT1 OR3A1 PAPSS2 ABCC8 PADI3 NTSR2 PHKG1 CDH16
NTN3 HNF4G PCK1 CYP4F2 ZNF221 CD180 PAK1 PDE4D PPEF1 NDUFS5 EFCC1 PLCH2 BCL2L14 TMED9 DIXDC1 SEC13 ALX4 CDKL1 BNIP3 ZNF423 EML1 ANO3 MYOG FSTL4 CLPS
TAOK2 RAVER2 TSPAN2 EDN2 ADA2 KCNN3 TNIP3 CTRB2 ANO2 NEUROD1 FZD10 UBE4B FAT4 SLC17A6 ZNF22 STAP1 HDGFL3 LILRA1 SV2A NDRG4 EPHA7 CCN6 SERPINA6 PYY2 PNLIP
TMEM143 FAM30A ART4 MMP19 ZC4H2 FABP1 NF2 ST8SIA2 PEX5L GRIN2A TNNI1 CLEC5A MFAP4 BTG4 NPY2R GRM2 LILRA3 MYOT PVRIG KCNC4 RAB40C CALM3 SLC38A12 BDH2 CGREF1
SYNGR1 ELMO1 GPR157 STAT4 REG3A CIITA MYH3 ZBTB32 KMT2D PLIN1 CLEC11A GSTA4 OR2C1 PTPRT SIGLEC8 FGF9 GMFG ZMYND10 LIPF MMP7 DCLK2 ANXA10 RAMP3 HOXB1 NDUFB8
PNPLA3 NPPC FERMT2 TPI1 PAPOLB IL17B SLC22A2 SPINK4 CKS2 CAMK2A GSTM2 RFX7 SCNN1D TCL1A MPPED2 OLAH ABCB1 DUSP21 IL13RA2 INSL6 BPI CYP7A1 MAPT PCSK1N FOLR1
NDUFB2 HRH3 NKX2-5 GAGE7 KEL FEV RGS1 ATP4B SNHG14 CAMK1D CD6 CDR1 ACTL8 COX7A1 KRTAP4-7 CNTF WNT6 HMGCS2 AMHR2 PARP6 MS4A4A LPAR6 LGALS7 TYRP1 NOMO3
FAM110D GPR20 AZU1 HOXA3 NCKAP1L CRYAA LSAMP HAND2 HSPA8 OR2S2 MYL1 SYNPO IGHG1 AKR7A2 DLEC1 LDHAL6B POLR2H ADAM12 ZNF329 GYPC APOL2 TSHB PTPN22 C9 ALOX5
NOS1AP SYNPO2L NPY5R HEPH KCNG2 CTNNA3 NAT8B GLYAT SPAG7 PECR GFM1 JAK3 DCC SERHL2 FOXD3 LOC400655 KRT12 PPP6R1 SRGAP3 CPZ AQP9 HMGN5 TERT BPIFA1 WT1-AS
OR7C1 CLU MRPS34 DTNA CLEC7A TGM5 SMO HCRTR1 RGS14 TSPY1 GPR25 ACHE TMT1A NME8 TTN HNRNPAB NRIP2 CADM3 SH3TC1 CSPP1
